Organism: Homo sapiens
Source: Rat Genome Database disease ontology annotations
Evidence codes: EXP inferred from experiment; IAGP association of genotype and phenotype

Genes annotated directly (2):
- MYH2 (myosin heavy chain 2): EXP from CTD; IAGP from OMIM; IAGP from ClinVar PMID:16199547; 4 more
- MYHAS (myosin heavy chain gene cluster antisense RNA): IAGP from ClinVar PMID:28492532

Disease: congenital myopathy 6
A congenital myopathy that is characterized by childhood onset of congenital joint contractures, external ophthalmoplegia, and proximal muscle weakness, and that has material basis in heterozygous, compound heterozygous, or homozygous mutation in the gene encoding myosin heavy chain IIa ( (MYHC2A or MYH2) on chromosome 17p13.
Identifier: DOID:0080719
Synonyms: CMYO6; CMYP6; congenital myopathy 6 with ophthalmoplegia; hereditary inclusion body myopathy-joint contractures-ophthalmoplegia syndrome; IBM3; inclusion body myopathy 3
Parent terms: is a autosomal dominant disease; is a autosomal recessive disease; is a congenital myopathy; is a inclusion body myositis; is a ophthalmoplegia; is a Contracture
